Organism: Homo sapiens
Source: KEA3, BioGRID 2021 library
Content: binding partners from BioGRID

Interacting proteins (11):
AIRIM, DCAF15, DEPDC1B, EDEM2, ELAVL1, LMO1, MARCKS, NDUFAF3, RGS8, TMSB4X, TSGA10IP

Kinase: UHMK1 (U2AF homology motif kinase 1)
